microRNA set: phagosome acidification (GO:0090383)
Species: Mus musculus
Database: miEAA, GO Annotations indirect mature

microRNAs (12):
- mmu-let-7b-5p
- mmu-miR-124-3p
- mmu-miR-27a-3p
- mmu-miR-298-5p
- mmu-miR-327
- mmu-miR-345-3p
- mmu-miR-3473c
- mmu-miR-3475-3p
- mmu-miR-5114
- mmu-miR-5133
- mmu-miR-669d-5p
- mmu-miR-709
